# Ctnnb1

Organism: Mus musculus
Source: miEAA, NPInter mature

microRNAs (29):
mmu-miR-124-3p, mmu-miR-138-1-3p, mmu-miR-1928, mmu-miR-1948-3p, mmu-miR-1955-5p, mmu-miR-1958, mmu-miR-1971, mmu-miR-1981-5p, mmu-miR-1983, mmu-miR-221-3p, mmu-miR-222-3p, mmu-miR-3099-3p, mmu-miR-381-3p, mmu-miR-412-3p, mmu-miR-448-3p, mmu-miR-466f-3p, mmu-miR-467a-3p, mmu-miR-467b-3p, mmu-miR-467d-3p, mmu-miR-467e-3p, mmu-miR-467f, mmu-miR-488-3p, mmu-miR-509-3p, mmu-miR-669f-3p, mmu-miR-669i,
mmu-miR-669j, mmu-miR-669m-3p, mmu-miR-690, mmu-miR-767
